Disease: multiple myeloma
Species: Drosophila melanogaster
Database: Alliance of Genome Resources disease annotations
Description: A myeloid neoplasm that is located in the plasma cells in bone marrow.
Identifier: DOID:9538
Synonyms: Kahler disease; multiple myelomas; myeloma; myelomatosis; plasma cell myeloma; plasma cell myelomas
Parent terms: is a lymphoproliferative syndrome; is a myeloid neoplasm; is a vascular hemostatic disease; is a plasma cell neoplasm; is a Paraproteinemias
Evidence codes: IEA electronic annotation

Associated genes (68):
- Acer (Angiotensin-converting enzyme-related): implicated via orthology, IEA based on ACE (Hsa)
- Ance (Angiotensin converting enzyme): implicated via orthology, IEA based on ACE (Hsa)
- Ance-2 (Ance-2): implicated via orthology, IEA based on ACE (Hsa)
- Ance-3 (Ance-3): implicated via orthology, IEA based on ACE (Hsa)
- Ance-4 (Ance-4): implicated via orthology, IEA based on ACE (Hsa)
- Ance-5 (Ance-5): implicated via orthology, IEA based on ACE (Hsa)
- Bhmt (Betaine-homocysteine S-methyltransferase): implicated via orthology, IEA based on MTR (Hsa)
- cact (cactus): implicated via orthology, IEA based on NFKBIA (Hsa)
- Cbl (Cbl proto-oncogene): marker via orthology, IEA based on CBL (Hsa)
- Ccn (Ccn): marker via orthology, IEA based on CCN1 (Hsa)
- CG10621 (uncharacterized protein): implicated via orthology, IEA based on MTR (Hsa)
- CG14882 (uncharacterized protein): implicated via orthology, IEA based on MTRR (Hsa)
- CG6788 (uncharacterized protein): implicated via orthology, IEA based on FGG (Hsa)
- CG7560 (uncharacterized protein): implicated via orthology, IEA based on MTHFR (Hsa)
- CG9095 (uncharacterized protein): marker via orthology, IEA based on CD46 (Hsa)
- Cht10 (Chitinase 10): marker via orthology, IEA based on CHI3L1 (Hsa)
- Cht7 (Chitinase 7): marker via orthology, IEA based on CHI3L1 (Hsa)
- Cht9 (Chitinase 9): marker via orthology, IEA based on CHI3L1 (Hsa)
- CycD (Cyclin D): marker via orthology, IEA based on CCND1 (Hsa), CCND2 (Hsa), CCND3 (Hsa) | implicated via orthology, IEA based on CCND1 (Hsa)
- Cyp18a1 (Cytochrome P450 18a1): implicated via orthology, IEA based on CYP2C19 (Hsa), CYP2D6 (Hsa)
- Cyp303a1 (Cytochrome P450 303a1): implicated via orthology, IEA based on CYP2C19 (Hsa)
- Cyp304a1 (Cytochrome P450 304a1): implicated via orthology, IEA based on CYP2C19 (Hsa)
- Cyp305a1 (Cytochrome P450 305a1): implicated via orthology, IEA based on CYP2C19 (Hsa)
- Dis3 (Dis3): implicated, CEA (Df(3R)BSC638|P{EP}Dis3<G5039>) PMID:27029730; CEA (Dis3<1>) PMID:27029730; CEA (Dis3<2>) PMID:27029730; 1 more | implicated via orthology, IEA based on DIS3 (Sce)
- DNAlig4 (DNA ligase 4): implicated via orthology, IEA based on LIG4 (Hsa)
- Ercc1 (Ercc1): implicated via orthology, IEA based on ERCC1 (Hsa)
- Gpxl (Glutathione peroxidase-like): implicated via orthology, IEA based on GPX1 (Hsa); IEA based on GPX3 (Hsa)
- GstT1 (Glutathione S transferase T1): implicated via orthology, IEA based on GSTT1 (Hsa)
- GstT2 (Glutathione S transferase T2): implicated via orthology, IEA based on GSTT1 (Hsa)
- GstT3 (Glutathione S transferase T3): implicated via orthology, IEA based on GSTT1 (Hsa)
- GstT4 (Glutathione S transferase T4): implicated via orthology, IEA based on GSTT1 (Hsa)
- Hex-A (Hexokinase A): implicated via orthology, IEA based on HK1 (Hsa)
- Hex-C (Hexokinase C): implicated via orthology, IEA based on HK1 (Hsa)
- Hex-t2 (Hexokinase testis 2): implicated via orthology, IEA based on HK1 (Hsa)
- Idgf1 (Imaginal disc growth factor 1): marker via orthology, IEA based on CHI3L1 (Hsa)
- Idgf2 (Imaginal disc growth factor 2): marker via orthology, IEA based on CHI3L1 (Hsa)
- Idgf3 (Imaginal disc growth factor 3): marker via orthology, IEA based on CHI3L1 (Hsa)
- Idgf4 (Imaginal disc growth factor 4): marker via orthology, IEA based on CHI3L1 (Hsa)
- Idgf5 (Imaginal disc growth factor 5): marker via orthology, IEA based on CHI3L1 (Hsa)
- Idgf6 (Imaginal disc growth factor 6): marker via orthology, IEA based on CHI3L1 (Hsa)
- Jheh1 (Juvenile hormone epoxide hydrolase 1): implicated via orthology, IEA based on EPHX1 (Hsa)
- Jheh2 (Juvenile hormone epoxide hydrolase 2): implicated via orthology, IEA based on EPHX1 (Hsa)
- Jheh3 (Juvenile hormone epoxide hydrolase 3): implicated via orthology, IEA based on EPHX1 (Hsa)
- Ku80 (Ku80): implicated via orthology, IEA based on XRCC5 (Hsa)
- Lerp (lysosomal enzyme receptor protein): marker via orthology, IEA based on IGF2R (Hsa)
- mei-P26 (meiotic P26): marker via orthology, IEA based on PML (Hsa)
- Myc (Myc): implicated via orthology, IEA based on MYC (Hsa)
- N (Notch): marker via orthology, IEA based on NOTCH2 (Hsa)
- nonA (no on or off transient A): marker via orthology, IEA based on NONO (Hsa)
- nonA-l (nonA-like): marker via orthology, IEA based on NONO (Hsa)
- Nup358 (Nucleoporin 358kD): marker via orthology, IEA based on RANBP2 (Hsa)
- p53 (p53): implicated via orthology, IEA based on TP53 (Hsa)
- Pc (Polycomb): implicated via orthology, IEA based on CBX7 (Hsa)
- Ranbp21 (Ranbp21): implicated via orthology, IEA based on XPO5 (Hsa)
- Ras85D (Ras oncogene at 85D): implicated via orthology, IEA based on KRAS (Hsa), NRAS (Hsa)
- robo1 (roundabout 1): implicated via orthology, IEA based on ROBO1 (Hsa)
- robo2 (roundabout 2): implicated via orthology, IEA based on ROBO1 (Hsa)
- robo3 (roundabout 3): implicated via orthology, IEA based on ROBO1 (Hsa)
- Rrp4 (Rrp4): implicated via orthology, IEA based on RRP4 (Sce)
- ry (rosy): marker via orthology, IEA based on XDH (Hsa)
- Sod2 (Superoxide dismutase 2 (Mn)): implicated via orthology, IEA based on SOD2 (Hsa)
- SPARC (Secreted protein, acidic, cysteine-rich): implicated via orthology, IEA based on SPARC (Hsa)
- spn-B (spindle B): implicated via orthology, IEA based on XRCC3 (Hsa)
- spo (spook): implicated via orthology, IEA based on CYP1A1 (Hsa)
- spok (spookier): implicated via orthology, IEA based on CYP1A1 (Hsa)
- tj (traffic jam): implicated via orthology, IEA based on Maf (Mmu)
- Ts (Thymidylate synthase): implicated via orthology, IEA based on TYMS (Hsa)
- Xpd (Xeroderma pigmentosum D): implicated via orthology, IEA based on ERCC2 (Hsa)
